# positive regulation of cell-substrate adhesion

Organism: Canis lupus familiaris
Source: Gene Ontology annotations
Aspect: biological process
Evidence codes: IBA biological aspect of ancestor; IEA electronic annotation

Any process that increases the frequency, rate or extent of cell-substrate adhesion. Cell-substrate adhesion is the attachment of a cell to the underlying substrate via adhesion molecules.

Genes annotated directly (6):
- CCDC80 (coiled-coil domain containing 80): involved in, IBA; IEA
- COL26A1 (collagen type XXVI alpha 1 chain): involved in, IBA
- ECM2 (extracellular matrix protein 2): involved in, IBA; IEA
- EDIL3 (EGF like repeats and discoidin domains 3): involved in, IBA
- EMILIN1 (elastin microfibril interfacer 1): involved in, IBA
- RELL2 (RELT like 2): involved in, IBA; IEA

Genes annotated directly: involved in, IEA (4):
ABI3BP, AGR2, JAK2, VIT

Further genes annotated to more specific terms (40):
- ABL1 (ABL proto-oncogene 1, non-receptor tyrosine kinase)
- APOA1 (apolipoprotein A1)
- CALR (calreticulin)
- CARMIL1 (capping protein regulator and myosin 1 linker 1)
- CCL21 (C-C motif chemokine ligand 21)
- CCL28 (C-C motif chemokine ligand 28)
- CD36 (CD36 molecule)
- CDC42 (cell division cycle 42)
- CDH13 (cadherin 13)
- CDK6 (cyclin dependent kinase 6)
- COL16A1 (collagen type XVI alpha 1 chain)
- CRKL (CRK like proto-oncogene, adaptor protein)
- DOCK5 (dedicator of cytokinesis 5)
- EFEMP2 (EGF containing fibulin extracellular matrix protein 2)
- EPHA1 (EPH receptor A1)
- FERMT1 (FERM domain containing kindlin 1)
- FERMT2 (FERM domain containing kindlin 2)
- FN1 (fibronectin 1)
- GSK3A (glycogen synthase kinase 3 alpha)
- GSK3B (glycogen synthase kinase 3 beta)
- ILK (integrin linked kinase)
- LIMS1 (LIM zinc finger domain containing 1)
- LIMS2 (LIM zinc finger domain containing 2)
- MYADM (myeloid associated differentiation marker)
- MYOC (myocilin)
- NEDD9 (neural precursor cell expressed, developmentally down-regulated 9)
- OLFM4 (olfactomedin 4)
- P4HB (prolyl 4-hydroxylase subunit beta)
- PLEKHA2 (pleckstrin homology domain containing A2)
- PLPP3 (phospholipid phosphatase 3)
- PTK2B (protein tyrosine kinase 2 beta)
- PTPRJ (protein tyrosine phosphatase receptor type J)
- RAC3 (Rac family small GTPase 3)
- RREB1 (ras responsive element binding protein 1)
- SKAP1 (src kinase associated phosphoprotein 1)
- TESK1 (testis associated actin remodelling kinase 1)
- THY1 (Thy-1 cell surface antigen)
- TRIOBP (TRIO and F-actin binding protein)
- TSC1 (TSC complex subunit 1)
- VEGFA (vascular endothelial growth factor A)

Identifier: GO:0010811
Parent terms: is a regulation of cell-substrate adhesion; is a positive regulation of cell adhesion
Regulates: positively regulates cell-substrate adhesion
Child terms with annotated genes: positive regulation of cell-matrix adhesion (21); positive regulation of substrate adhesion-dependent cell spreading (22); positive regulation of substrate-dependent cell migration, cell attachment to substrate (1)
